Abnormality of the intrinsic pathway
Homo sapiens, Human Phenotype Ontology gene annotations

An abnormality of the intrinsic pathway (also known as the contact activation pathway) of the coagulation cascade.

Identifier: HP:0010989
Parent terms: is a Abnormality of the coagulation cascade
Child terms with annotated genes: Reduced factor XI activity (13); Reduced antithrombin III activity (16); Reduced factor XII activity (6); Reduced kininogen activity (1); Abnormal factor VIII activity (6); Abnormal factor IX activity (6)

Genes with this phenotype in their diseases (4):
- ATP6V0A2 (ATPase H+ transporting V0 subunit a2): Wrinkly skin syndrome (ORPHA:2834, occasional); Autosomal recessive cutis laxa type 2, classic type (ORPHA:357074, occasional)
- ATP6V1A (ATPase H+ transporting V1 subunit A): Autosomal recessive cutis laxa type 2, classic type (ORPHA:357074, occasional)
- ATP6V1E1 (ATPase H+ transporting V1 subunit E1): Autosomal recessive cutis laxa type 2, classic type (ORPHA:357074, occasional)
- F11 (coagulation factor XI): Congenital factor XI deficiency (ORPHA:329, very frequent)

Further genes annotated to more specific terms (32):
- AHCY (adenosylhomocysteinase)
- ALG12 (ALG12 alpha-1,6-mannosyltransferase)
- ALG2 (ALG2 alpha-1,3/1,6-mannosyltransferase)
- ALG6 (ALG6 alpha-1,3-glucosyltransferase)
- ALG8 (ALG8 alpha-1,3-glucosyltransferase)
- ALG9 (ALG9 alpha-1,2-mannosyltransferase)
- B4GALT1 (beta-1,4-galactosyltransferase 1)
- BRAF (B-Raf proto-oncogene, serine/threonine kinase)
- DPAGT1 (dolichyl-phosphate N-acetylglucosaminephosphotransferase 1)
- DPM1 (dolichyl-phosphate mannosyltransferase subunit 1, catalytic)
- DPM2 (dolichyl-phosphate mannosyltransferase subunit 2, regulatory)
- F12 (coagulation factor XII)
- F8 (coagulation factor VIII)
- F9 (coagulation factor IX)
- GGCX (gamma-glutamyl carboxylase)
- KNG1 (kininogen 1)
- LMAN1 (lectin, mannose binding 1)
- LZTR1 (leucine zipper like post translational regulator 1)
- MAP2K1 (mitogen-activated protein kinase kinase 1)
- MCFD2 (multiple coagulation factor deficiency 2, ER cargo receptor complex subunit)
- MGAT2 (alpha-1,6-mannosyl-glycoprotein 2-beta-N-acetylglucosaminyltransferase)
- MPI (mannose phosphate isomerase)
- NGLY1 (N-glycanase 1)
- PGM1 (phosphoglucomutase 1)
- PMM2 (phosphomannomutase 2)
- PTPN11 (protein tyrosine phosphatase non-receptor type 11)
- SERPINC1 (serpin family C member 1)
- SLC37A4 (solute carrier family 37 member 4)
- SOS1 (SOS Ras/Rac guanine nucleotide exchange factor 1)
- SRD5A3 (steroid 5 alpha-reductase 3)
- VKORC1 (vitamin K epoxide reductase complex subunit 1)
- VWF (von Willebrand factor)
